cfa-miR-8849
Canis lupus familiaris, miRDB v6.0

Method: targets predicted by MirTarget, scored from 50 to 100; a score above 80 is most likely real

Predicted targets, score 80 to 90 (44):
HEYL, DZIP3, SF3B2, CAMTA1, TMEM33, CFAP43, GRIA3, FGFR1, NRSN2, UBE2K, RNLS, GLG1, KCTD6, SLAMF7, ACP3, FAM53C, NUS1, HNRNPL, TIMMDC1, HECTD3, TMEM182, NOL11, FOXRED2, FAR2, ASIC1,
NARS2, NXN, SEH1L, C17H2orf68, FGF17, TMEM169, FBXO24, COPS2, CNNM2, EIF4EBP2, HCN1, SLMAP, KCTD21, GALNT6, LRRC10, TSHZ3, ZNF148, SPAG9, PEX11B

Predicted targets, score 90 to 100 (6):
PITPNA, FOXP4, NCBP3, RTL4, AKAP6, BEND7

Transcript models since retired from RefSeq, score 80 or more (104):
XM_005629851, XM_014116660, XM_003639774, XM_014121956, XM_014122058, XM_014111946, XM_014120028, XM_014116661, XM_014111610, XM_014122065, XM_005629852, XM_014121951, XM_003639290, XM_014111558, XM_014116663, XM_014120031, XM_005617125, XM_014115892, XM_014111146, XM_014121091, XM_005617122, XM_014107595, XM_545140, XM_005641169, XM_014117990,
XM_005629850, XM_014122073, XM_014114213, XM_014113895, XM_014121902, XM_014121082, XM_014119771, XM_014119772, XM_014111609, XM_005617124, XM_537442, XM_005621041, XM_014121086, XM_005623386, XM_014121952, XM_853513, XM_014114214, XM_014115835, XM_005632381, XM_014121955, XM_014119484, XM_014121953, XM_845068, XM_014115888, XM_014116664,
XM_014122067, XM_014115505, XM_014122072, XM_014121089, XM_005617123, XM_014122063, XM_014110600, XM_014122062, XM_005621043, XM_014113893, XM_005617127, XM_014115836, XM_014115890, XM_005632382, XM_014116206, XM_540136, XM_014113891, XM_014121090, XM_005639587, XM_014115982, XM_014121903, XM_014116992, XM_014119485, XM_014122060, XM_003435472,
XM_536364, XM_014121085, XM_014121087, XM_014122288, XM_014122068, XM_014122287, XM_014115895, XM_005636637, XM_014116658, XM_005621010, XM_014122066, XM_005632383, XM_014115889, XM_014121092, XM_005617126, XM_014121088, XM_014122074, XM_005641174, XM_014116428, XM_014122059, XM_005641170, XM_005629465, XM_854024, XM_844298, XM_005641171,
XM_014122289, XM_014122485, XM_005617128, XM_014121954
